Compounds and their targets, DGIdb
Organism: Homo sapiens

2-(4-METHOXYBENZAMIDO)BENZOIC ACID: GLO1 (DTC)
N-METHYLFORMAMIDE: GLO1 (NCI)
GNF-PF-3191: GLP1R (DTC)
GNF-PF-5392: GLP1R (DTC)
TDR81525: GLP1R (DTC)
GNF-PF-3799: GLP1R (DTC)
SJ000089108: GLP1R (DTC)
SJ000167432: GLP1R (DTC)
SJ000108787: GLP1R (DTC)
4-{[([4-(TRIFLUOROMETHYL)PHENYL]AMINO}CARBONYL)AMINO]BENZENESULFONAMIDE: GLP1R (DTC)
GNF-PF-5219: GLP1R (DTC)
DNDI1417336: GLP1R (DTC)
SJ000260177: GLP1R (DTC)
PYROXAMINE MALEATE: GLP1R (DTC)
TCMDC-124755: GLP1R (DTC)
TCMDC-123702: GLP1R (DTC)
DNDI1417461: GLP1R (DTC); ACP1 (DTC)
GNF-PF-4814: GLP1R (DTC); ATAD5 (DTC)
S-(2,4-DICHLOROBENZYL)ISOTHIOUREA HYDROBROMIDE: GLP1R (DTC); ATAD5 (DTC)
TCMDC-125204: GLP1R (DTC); ATAD5 (DTC)
SJ000089102: GLP1R (DTC); ATM (DTC)
NSC-42384: GLP1R (DTC); CYP2C19 (DTC)
CGP13501: GLP1R (DTC); CYP2D6 (DTC); CYP3A4 (DTC)
TDR78277: GLP1R (DTC); EHMT2 (DTC)
SJ000133784: GLP1R (DTC); EHMT2 (DTC)
SJ000170251: GLP1R (DTC); GBA1 (DTC); KDM4A (DTC)
GNF-PF-4876: GLP1R (DTC); GMNN (DTC)
GNF-PF-4481: GLP1R (DTC); IDH1 (DTC)
SJ000072878: GLP1R (DTC); IDH1 (DTC)
AMCINAFIDE: GLP1R (DTC); IDH1 (DTC); NFE2L2 (DTC)
DESIPRAMINE HYDROCHLORIDE: GLP1R (DTC); KCNH2 (DTC); SLC6A2 (inhibitor; ChEMBL)
MMV007396: GLP1R (DTC); MAPT (DTC)
GNF-PF-1529: GLP1R (DTC); MAPT (DTC)
JNJ-54728518: GLP1R (TTD)
TTP273: GLP1R (TTD)
LATIN T1D: GLP1R (TTD)
exenatide suspension: GLP1R (TTD)
Long-acting exenatide: GLP1R (TTD)
UNI-rE-4: GLP1R (TTD)
CNTO-3649: GLP1R (TTD)
